Phenotype: abnormal branchial crest
Species: Xenopus laevis
Database: Xenbase phenotype annotations
Description: Abnormality of branchial crest.
Identifier: XPO:0100143
Synonyms: abnormality of branchial crest

Genes whose perturbation gives this phenotype (2):
- adam11.S (ADAM metallopeptidase domain 11 S homeolog): morpholino injection PMID:37766964
- adam11.L (ADAM metallopeptidase domain 11 L homeolog): morpholino injection PMID:37766964
